Organism: Homo sapiens
Source: Enrichr library Achilles fitness
Set type: genes whose shRNA knockdown changes the fitness of a cancer cell line more than in other lines
Resource: http://www.broadinstitute.org/achilles

Fitness increased (124):
- ADH1B (alcohol dehydrogenase 1B (class I), beta polypeptide)
- ADRA2A (adrenoceptor alpha 2A)
- AHCYL1 (adenosylhomocysteinase like 1)
- ALG12 (ALG12 alpha-1,6-mannosyltransferase)
- AP1S2 (adaptor related protein complex 1 subunit sigma 2)
- AQP3 (aquaporin 3 (Gill blood group))
- ASGR1 (asialoglycoprotein receptor 1)
- ATP2B1 (ATPase plasma membrane Ca2+ transporting 1)
- ATP6V1G2-DDX39B (ATP6V1G2-DDX39B readthrough (NMD candidate))
- ATXN7 (ataxin 7)
- CAB39 (calcium binding protein 39)
- CAPN12 (calpain 12)
- CBR1 (carbonyl reductase 1)
- CD248 (CD248 molecule)
- CD3G (CD3 gamma subunit of T-cell receptor complex)
- CENPF (centromere protein F)
- CHRD (chordin)
- CKM (creatine kinase, M-type)
- COPE (coat protein complex I subunit epsilon)
- COX10 (cytochrome c oxidase assembly factor heme A:farnesyltransferase COX10)
- CRYBB2 (crystallin beta B2)
- CSTB (cystatin B)
- CTU1 (cytosolic thiouridylase subunit 1)
- CWC15 (CWC15 spliceosome associated protein)
- CXCL2 (C-X-C motif chemokine ligand 2)
- DDX39B (DExD-box helicase 39B)
- DSCAML1 (DS cell adhesion molecule like 1)
- EEF2 (eukaryotic translation elongation factor 2)
- EID2 (EP300 interacting inhibitor of differentiation 2)
- EVPL (envoplakin)
- EXOSC2 (exosome component 2)
- FER (FER tyrosine kinase)
- FGF17 (fibroblast growth factor 17)
- FOXD3 (forkhead box D3)
- FRAT1 (FRAT regulator of Wnt signaling pathway 1)
- FREM1 (FRAS1 related extracellular matrix 1)
- GFUS (GDP-L-fucose synthase)
- GPN3 (GPN-loop GTPase 3)
- GPR143 (G protein-coupled receptor 143)
- GPR174 (G protein-coupled receptor 174)
- HHAT (hedgehog acyltransferase)
- HIC1 (HIC ZBTB transcriptional repressor 1)
- HNRNPA1L2 (heterogeneous nuclear ribonucleoprotein A1 like 2)
- HOXA9 (homeobox A9)
- HPD (4-hydroxyphenylpyruvate dioxygenase)
- IL1B (interleukin 1 beta)
- INA (internexin neuronal intermediate filament protein alpha)
- ISX (intestine specific homeobox)
- ITGA6 (integrin subunit alpha 6)
- ITGA9 (integrin subunit alpha 9)
- JUP (junction plakoglobin)
- LIPE (lipase E, hormone sensitive type)
- LRP6 (LDL receptor related protein 6)
- MAN2A2 (mannosidase alpha class 2A member 2)
- MED14 (mediator complex subunit 14)
- MEST (mesoderm specific transcript)
- METTL14 (methyltransferase 14, N6-adenosine-methyltransferase non-catalytic subunit)
- MICU1 (mitochondrial calcium uptake 1)
- MLEC (malectin)
- MRGPRF (MAS related GPR family member F)
- MS4A2 (membrane spanning 4-domains A2)
- MUL1 (mitochondrial E3 ubiquitin protein ligase 1)
- MXD3 (MAX dimerization protein 3)
- NAPA (NSF attachment protein alpha)
- NDUFS7 (NADH:ubiquinone oxidoreductase core subunit S7)
- NEDD4 (NEDD4 E3 ubiquitin protein ligase)
- NR5A1 (nuclear receptor subfamily 5 group A member 1)
- OR1S1 (olfactory receptor family 1 subfamily S member 1)
- OR1S2 (olfactory receptor family 1 subfamily S member 2)
- OR2H1 (olfactory receptor family 2 subfamily H member 1)
- OTUB2 (OTU deubiquitinase, ubiquitin aldehyde binding 2)
- PAN2 (poly(A) specific ribonuclease subunit PAN2)
- PAPSS2 (3'-phosphoadenosine 5'-phosphosulfate synthase 2)
- PBX2 (PBX homeobox 2)
- PCDHB9 (protocadherin beta 9)
- PDK2 (pyruvate dehydrogenase kinase 2)
- PFAS (phosphoribosylformylglycinamidine synthase)
- PIK3R1 (phosphoinositide-3-kinase regulatory subunit 1)
- PIK3R2 (phosphoinositide-3-kinase regulatory subunit 2)
- PIK3R5 (phosphoinositide-3-kinase regulatory subunit 5)
- PLSCR4 (phospholipid scramblase 4)
- PNLIPRP1 (pancreatic lipase related protein 1)
- POLR2C (RNA polymerase II subunit C)
- POMC (proopiomelanocortin)
- PPP1R14C (protein phosphatase 1 regulatory inhibitor subunit 14C)
- PRKAR2A (protein kinase cAMP-dependent type II regulatory subunit alpha)
- PRPF3 (pre-mRNA processing factor 3)
- PSMC4 (proteasome 26S subunit, ATPase 4)
- PSMC5 (proteasome 26S subunit, ATPase 5)
- PSME1 (proteasome activator subunit 1)
- PTGER3 (prostaglandin E receptor 3)
- RAD9A (RAD9 checkpoint clamp component A)
- RASGEF1C (RasGEF domain family member 1C)
- RASL10A (RAS like family 10 member A)
- RBP4 (retinol binding protein 4)
- RFC1 (replication factor C subunit 1)
- RICTOR (RPTOR independent companion of MTOR complex 2)
- RNF146 (ring finger protein 146)
- RPA3 (replication protein A3)
- S100A7A (S100 calcium binding protein A7A)
- SLC26A6 (solute carrier family 26 member 6)
- SLC51B (SLC51 subunit beta)
- SMARCA4 (SWI/SNF related BAF chromatin remodeling complex subunit ATPase 4)
- SRP19 (signal recognition particle 19)
- SRSF1 (serine and arginine rich splicing factor 1)
- TAF2 (TATA-box binding protein associated factor 2)
- TEAD3 (TEA domain transcription factor 3)
- TMEM209 (transmembrane protein 209)
- TMEM33 (transmembrane protein 33)
- TNFRSF14 (TNF receptor superfamily member 14)
- TNFSF12 (TNF superfamily member 12)
- TNS3 (tensin 3)
- TRAF1 (TNF receptor associated factor 1)
- TRIM36 (tripartite motif containing 36)
- TSPO (translocator protein)
- TTLL4 (tubulin tyrosine ligase like 4)
- UBE2D1 (ubiquitin conjugating enzyme E2 D1)
- UGT2B15 (UDP glucuronosyltransferase family 2 member B15)
- UQCRC2 (ubiquinol-cytochrome c reductase core protein 2)
- WDR44 (WD repeat domain 44)
- WFDC10B (WAP four-disulfide core domain 10B)
- ZNF490 (zinc finger protein 490)
- ZNF573 (zinc finger protein 573)
- ZNF714 (zinc finger protein 714)

Fitness decreased (86):
COL13A1 RAB9A CPB2 POLE2 ING2 BTK MAP3K1 PLK3 SCAP TAP2 ZNF124 AJAP1 SLC10A5 LOC441528 JAG2 ACSL6 DLX1 ROBO3 EGLN1 AK1 JADE1 POLE CHN2 KIFC1 PPP1CA
LOC390877 SLC35A4 USP37 ARHGAP17 CDKN1C FUS RBM47 CACNG2 CCL19 RHOV PCSK6 WHR1 ADPRHL1 AGAP3 PKD2L2 DNAJC10 KDM3A CNP CIB3 LYPLAL1 KCNE4 GRIA4 ERF PGF GPR65
SOX30 ATP6V1B2 SNRPF RNPEP GAL OGFOD2 SPINK1 MAP3K7 PDCD1 MMP15 ASNS G2E3 LOC442028 AGPAT2 PLCB4 UGT1A1 EXOSC4 GABRA3 PCLO ZKSCAN4 NFKBIB MCM6 KPNA3 TFAP2E WWOX
CD200R1 TMEM14A TXNRD1 CYB561 ALX4 TFDP2 PAN3 HMGCS1 GTF2F1 TMPRSS11D RAB34

Set: LN215-central nervous system
